Organism: Mus musculus
Source: MSigDB 2026.2.Mm, GO biological process

Members (26):
Ccp110, Rab10, Lpar1, Mphosph9, Tchp, Akt1, Trim32, Dnm2, Cep128, Lima1, Cdk10, Kif24, Tesk1, Odf2l, Gdi2, Limk2, Yap1, Evi5l, Wdr44, Marchf7, Tbc1d7, Usp9x, Cep97, Tbc1d30, Luzp1,
Mak

Gene list: GOBP_NEGATIVE_REGULATION_OF_CILIUM_ASSEMBLY
negative regulation of cilium assembly
Exact source: GO:1902018
